# CC-885

Organism: Homo sapiens
Source: Probes & Drugs

Targets (4):
- CRBN (cereblon): biochemical pActivity 7.64
- DDB1 (damage specific DNA binding protein 1): biochemical pActivity 7.64
- GSPT1 (G1 to S phase transition 1): cellular pActivity 7.0
- IKZF3 (IKAROS family zinc finger 3): cellular pActivity 8.3
